Relations of Homo sapiens COL9A1 in MSigDB transcription factor motif sets, through Pathway Commons

COL9A1 has its expression controlled by FOXO4; HNF1A; IRF1; LEF1; NFE2L1; PAX4; POU2F1.